Organism: Mus musculus (genes given as human orthologs)
Source: Harmonizome dataset Allen Brain Atlas Adult Mouse Brain Tissue Gene Expression Profiles
Set type: tissue
Association: gene-tissue associations by differential expression of gene across tissues
Measurement: gene expression by in situ hybridization

High expression (1287):
HERC6, GAS1, AR, GPR108, LRRIQ3, KLRG2, CPLANE2, METTL14, OSTF1, AGAP1, MOAP1, ACRBP, AGPS, SNAP91, KHK, TMPRSS5, PKD1L3, SETBP1, PFDN2, DOK4, HAPLN1, DNAI7, HSD17B7, PDRG1, TAS2R16,
DPYSL2, ZNF511, DNMT3A, TDP2, MRPS18B, EIF4ENIF1, GPR157, XIAP, MIA2, PIGX, NFX1, BBS7, AANAT, CDC50A, SLC16A6, SLC6A14, APBB1, FGFR4, MS4A6A, TAS1R3, CXCL16, ABCA7, ZP2, TAS2R1, REEP6,
SMIM20, SEMA4A, MAP7D1, TNFRSF21, SAR1B, CFAP298, ZIK1, NDUFB10, GPR18, SLC2A6, RGS19, FEZ2, ZNF2, TRMT10A, ARF4, PRKAB1, TMEM140, ECSCR, GFI1B, SOCS5, PSMD11, SIT1, NFE2L2, IL21R, USP15,
MRPS18A, NIT1, ITGAX, SEPTIN14, ERBB2, MYH13, STMN3, SI, RIC8A, LARP6, SLC25A12, SCFD1, WDR31, THOP1, DOCK8, EIF4B, SCN9A, PPIA, TRIM35, ANKRD33, CDYL2, AKAP10, TSC22D1, PRSS41, PAK2,
CMAS, ZNF24, REN, PAQR4, TVP23A, DNAAF5, HARS1, VTA1, E4F1, SCAND1, GDI2, C3, MFSD6, KCNA1, MARF1, GMFB, RAB32, PRKAR1A, PGAP4, DHRS7, MAP1A, P2RY14, HECTD2, STPG3, GABARAP,
OAZ1, OOSP2, NYAP1, KIF26B, PFKM, AGFG2, UTF1, MEN1, WNT10B, EHMT2, ANO9, TXLNG, MRAP2, SLC38A12, BCL2L12, ACR, CCNA1, MTIF3, AEN, ZNF559-ZNF177, GLYR1, SLC22A15, SCNM1, C5orf47, USP14,
CSPG4, ZNF446, AMFR, COPS9, QRICH2, KRT4, CDCP2, BCL7B, ARL6IP6, PAQR3, S100A5, KCNA7, LAMP1, ABCF2, PSMB9, LYNX1, RNF34, SIAH3, KLC1, STAMBPL1, FBRS, FASN, COXFA4, TTC9, DKK4,
DDIT4, TBC1D2, MGAT5, FOXL1, GPN3, DPT, ATP6V0B, GFAP, PIGA, CNTNAP4, GPHA2, PELO, HECTD1, SCOC, CCT8L2, C21orf91, CYP2R1, CHRNA10, EVA1A, SLC11A2, YWHAH, E2F6, SLC9A8, IRF9, MPDU1,
SART3, TMEM231, TCIM, MYBL2, SURF1, RIN2, VEPH1, SNRPB2, MCM5, KRT73, CPNE1, ARL5B, MOS, ISG15, RP1, TMED5, HAND1, C2CD4A, CADPS, CCDC22, TBC1D23, SECISBP2, GP9, PAQR7, VCP,
IDNK, TERF2IP, FES, LIPE, THEM5, TMCC2, THADA, NRF1, KLC2, CDS2, DUS1L, IQSEC1, AIRE, GDAP2, HDLBP, SHH, RNF168, KLHL24, LY75, C5orf63, GSC, SGF29, TOP2A, SRMS, MRPL45,
BCL9L, PPP2CB, SCG3, ERBIN, GPAT4, SNURF, DEPTOR, DHDDS, ASPG, MLXIPL, STXBP1, NRCAM, ZMPSTE24, MMP19, FAM171A2, ADAMTS3, VWF, LETM1, TMC3, CALML5, TTC1, RAD54B, CAMKMT, PEX6, DYNLT2B,
FAM169A, SLC25A22, DTX3L, SGCG, MFSD8, RRP12, TIPRL, POC1B, SMCR8, FZD1, PGP, MMP15, DBP, TBC1D9B, KRT28, PRRG2, DRC3, UBXN11, ELAC2, MPND, CENPF, ZNF707, ULK1, CCNE2, ZSWIM9,
RBKS, DAP3, GBA1, DTX3, HS6ST1, TMEM267, FANCE, HOXC4, NEU2, METTL24, DDX10, UBE2Q2, SPACA4, MRPS2, TARS1, AXIN1, MAT1A, COX10, TMCO5A, MOB3C, RARRES1, CDC42BPB, PDZK1IP1, SPRYD3, HOXC10,
GRIPAP1, ODF2L, SLC9A6, SNF8, LSP1, CCDC32, FAM120B, RGSL1, SH3BP5L, SMYD4, SLC44A3, C16orf54, TIGAR, IKBKB, TPGS1, SLC15A5, LMO2, GPX7, SNAPIN, TEK, NOL7, DNAJB4, IL17F, OPA1, MYLK4,
STK11, RIOK3, TNNI3, LAMA1, ENOX2, RWDD4, COX11, APLNR, UTP6, MRPL10, SLC35F6, ALMS1, MYC, FAM163A, URB2, EPS8L3, CENPK, TMEM273, TAP1, PCDHA12, PFN2, CCDC68, ETNK1, CMTM3, SLC10A5,
STN1, TPI1, UNC5B, SHQ1, FCAMR, OR13G1, APOA4, NDUFV3, PTGER4, ITGB1BP2, STK35, LRRN4, TIGD4, ELOF1, ASB6, ZZZ3, IMMP2L, CREB3L3, REEP1, SBNO1, CAPN1, HADHA, PPARG, CARHSP1, CDC20,
UAP1, PPP2R5B, TSC22D4, TLR5, CDC34, UGP2, ZNF598, ZNF519, CYP1B1, KCNA10, EPGN, UFSP2, TRAPPC2L, NUAK1, PI4KA, MANBAL, SNX17, PINX1, PCYOX1, MRPL33, SIAH2, ARHGAP22, ZYX, HOXC6, AHNAK2,
SNORC, OAS1, SLC7A6, CANT1, NFXL1, RAB11FIP5, POLM, FNDC11, ASAP2, RPL13A, NUDT21, TMEM117, CER1, KNOP1, CPNE8, RPS19BP1, FARS2, MIEN1, PAPLN, CLEC11A, ABTB2, TLK2, UBTD1, GBF1, GSDMD,
TFE3, ANXA4, ALS2CL, CLTB, FAM168B, CHST4, IL31RA, SMURF1, PLAAT3, AMN, GRM8, CLN8, TMEM230, SNX8, EFHD2, BSCL2, TMEM258, CFAP221, TRIM2, G0S2, APOBEC4, RGL2, NBEAL2, ASPDH, NDST4,
MTPAP, HNF4A, SLC6A15, AFP, SEZ6L2, TIMM13, GJD2, MORF4L1, KDM5D, CBX8, MYO1G, NAIF1, MYB, GBE1, RND2, CCR6, SAMD3, OCIAD1, NDUFV1, NTF4, MBP, MAPRE3, RAB6B, TUBB4A, NOL3,
MTF1, ZBTB21, CHRM2, RNF213, ST3GAL3, NR1H3, APP, TNFRSF1A, HEMK2, PRAF2, AASS, SEMA5B, SLC38A1, MRPS11, EPS8L1, KPNA7, SLC2A3, NCAPD2, UTRN, PIK3CG, TNFRSF11B, RGS6, TRIM37, SIPA1L2, PCDHB2,
SGCA, CCDC83, EHMT1, IL12RB1, TLR8, RPL6, THAP1, KIFC1, GFI1, ETHE1, NOD2, VARS1, KCNA3, NOP9, NSG1, TTLL12, CBX2, MVB12A, SLC5A1, TLR2, KLHDC2, BOLA3, RBM38, VNN1, ABCC6,
NPLOC4, CAVIN2, MYO1A, PGAP3, CD22, HPS3, PARP16, STAP1, CARMIL2, DDI2, PIP4P1, CYP2U1, ATP23, RPL35A, MIDEAS, SH3BGRL, SLC12A8, CPTP, SLC24A1, TXNRD3, MYORG, SCN4A, CCDC185, NAA15, MCC,
GPR183, KREMEN2, COPG2, HMGA1, MTMR3, GRIN3B, NR1D1, CHP1, PIK3R3, AARS1, SLC35B4, KLK8, ANXA5, AGTR1, COQ5, PHOSPHO1, ARHGDIG, MYO18A, ATP6V1E1, HAL, DLX3, SELENOO, ITPR2, CDYL, ZDHHC6,
ADRM1, ATG14, RPAP1, DYNLT1, DNAJC6, B4GALT6, BRD8, GLT1D1, RCC1L, CDKN2D, STOML2, SGO1, LRG1, ZMAT1, PLG, MAP4K4, ESPL1, IL17RB, HSPA14, FAM90A1, ZC3HAV1L, PNPO, C8orf33, SYT4, TPP1,
SASS6, SRM, PRKCZ, EEA1, SSTR3, SF3B4, KLHL27, GLS, GRB7, SLC4A9, LDLRAP1, CYTH1, SLC4A2, TEX26, APAF1, PHKG1, SHOC1, ATP9A, SNX20, MAGEA11, ODAD3, PTPN22, FKBP3, PPP2R1A, PDZD7,
GIT1, HLCS, SLC2A8, EXOSC1, SLC27A4, NACA, TRAPPC4, AFF3, ATP4B, DPYSL4, RDH16, KDM2B, MMEL1, CCDC34, DDIT4L, RPS18, COMMD9, HOXA9, CNIH1, FBXO46, CD302, PRLHR, HOXD13, ZFAND5, JAM2,
COL14A1, ZNF260, TEX46, RUBCNL, IL7, BECN1, ZCCHC2, CTDNEP1, DET1, ACTG2, MYBBP1A, TAF1D, OMG, ADAMTS17, DLX2, MGST3, OAZ2, TRIM16, TMUB2, TSEN54, ENO1, ACAD9, LUM, SLC22A8, ALG5,
C4orf51, NUTF2, RNF181, MRPS12, ZBP1, KCNK18, PEX14, TRAP1, TMEM43, SCYL3, NCOA2, RNF208, RAB7B, MEFV, PURG, MRPL39, ST3GAL6, OR52J3, LHX4, UFC1, LRRC72, ATP5PF, SSTR5, XXYLT1, ABCD4,
ANKRD49, HSPB2, TWNK, FASTK, AAAS, WNT2B, NFKBIE, DTNBP1, SDR16C5, PFN3, PRSS56, ZBTB6, EFCAB7, MAP6, PTRH1, CSK, ST6GALNAC4, RADX, TERB2, BCL2L11, NDUFV2, GRAMD2A, VPS4A, CRYGB, FRMD5,
C16orf86, ANKRD13D, ADRA2C, PYGO2, ACTRT3, AMPH, CYB5R1, APLF, WNT8B, RPF1, KCTD19, ZFP69, HGS, ANGPTL6, JUN, OAS3, TRIM28, IDH3G, GINS4, WDR5B, MRPS35, TMEM9B, ARF5, STAB2, WNT1,
MRE11, NR4A2, PLEKHA1, ACSL6, CBX3, PAPOLA, SEC31A, BFSP1, VANGL2, GPR84, TMED6, NRG4, SYT13, SLC16A14, TMEM80, LRRC71, PHLDA1, CTR9, B4GALNT2, ASB11, OR4C3, GGT1, NUFIP1, PTBP3, ADGRG3,
SCAMP2, CYBC1, ZW10, CIAPIN1, PPM1G, EVPL, ATXN7L3, CBY2, SYK, RBCK1, SYNRG, RERE, VSNL1, SLC39A6, PNKD, RTKN2, TAT, HIKESHI, PTPN18, SYT15, S100A8, KGD4, TAF1B, SOX6, SBNO2,
PSPN, YTHDF1, TMEM252, PNRC1, KLF7, STK31, FARSA, SRGAP2, PDILT, CEACAM20, PIGK, PI15, LOC101928220, ARHGAP35, WDR89, ARL14, MED18, ARHGEF1, CIDEB, CFAP299, MT-ND3, C12orf43, TASP1, TNNT3, DFFA,
S100A4, REEP4, LRP3, NUDCD2, ZBTB18, DHX37, ZBTB40, GNG7, OR11A1, CNTN2, ABHD11, RAB2B, TIMM21, PTK7, ADAMTS2, RAPGEF1, MRPL47, BICDL1, KCNG1, PPP1CB, RSAD1, SLC25A3, COMMD8, ETV6, SLAMF7,
EXO5, CPLX1, SIGLEC9, KCTD9, TBX15, INTS9, MRPL12, CPN1, TMCC3, BRAT1, SLC20A1, SEC14L4, SARS1, WDFY4, RASGEF1B, SEC16B, SPATA9, PRSS42P, OR52L1, MS4A13, BMP6, E2F1, CBLIF, COX16, SLC18A1,
TESK1, PPP2R3C, ATP6AP2, OR4M1, COL12A1, ADD2, PSMC1, SMIM12, WDTC1, CPVL, ATG7, CEP170B, CREB3L1, PNPT1, IWS1, DNAJB12, ELOVL2, CTNNAL1, CYP2E1, ZFAND2B, CRYGS, RHOJ, SPNS3, PPARGC1B, HAX1,
FBXW2, ACCS, CDK12, ZFAND2A, ZNF48, LCOR, TIRAP, E2F4, BDKRB2, JAML, HMX1, PTS, HTRA3, CASKIN2, TAS1R1, SIGMAR1, NAALADL1, MPHOSPH8, CCS, ZNF358, IL4R, PLET1, UROS, GHITM, SOX9,
AIG1, RUNDC1, PDE6C, PSIP1, SPIN4, DCAF8, PPP1R14D, PICALM, REC8, TEX264, H3C8, HORMAD1, WDR70, TGFB3, SLC19A2, DCK, AIF1L, UPF3A, HDAC3, KLHL40, TFDP2, THRSP, CRLF2, MPC1, CCDC81,
MIMS1, IRX2, STRC, TFAP2A, ERAS, RIGI, SETD7, ZC3H11D, FXYD3, POLE3, DNAJC21, TRIM68, VPS35L, ARHGEF2, RPP14, FOXI1, FSTL1, MRPS22, DLX5, SCRG1, RYR2, RARS1, DDX28, MRPS5, ETAA1,
TMUB1, MYBPC2, KANSL2, COIL, NFIL3, ATOSB, PSTPIP1, PTTG1, KEL, TLR7, RHOF, SZT2, MMP23B, LMNB1, ZNF275, LATS1, PLBD1, GADD45B, GPR22, AAMDC, NME2, CAPRIN1, CABP7, SFN, MYO1F,
FKTN, VAMP5, RPS6KA6, DBT, EIF3B, HLA-A, PRRX2, ACTR2, ARL14EPL, NEFH, AKAP11, ADGRE1, HOXC11, NLRC3, ZNF8, SLU7, TGM4, IL15RA, ZNG1A, DIABLO, ASIC5, CPE, DCP2, TRIM25, SLC12A3,
HTR7, TMEM37, SLC25A11, ITGAE, CCT3, MTHFD2, CAPN3, CRH, CFAP52, SULT4A1, IRF6, C1QTNF12, GREB1, GIP, ILRUN, JUNB, TREX2, OR10V1, P2RX3, GLUD1, HES7, ETV3, ACTA1, OR2C1, TYW2,
SNPH, SLC38A7, EME1, FGF21, INSRR, SENP1, LOC100505478, NXNL2, ZNF208, RBBP8, SLC7A6OS, MDK, LRRC30, TNNI1, CAVIN1, BACE2, RHOA, LRP2, PUM3, MAPK3, CFTR, SUGP2, NIPSNAP2, RPS6KL1, CXCL3,
GGT6, SIN3A, DHCR7, ALG9, PLCD1, IL18BP, SUDS3, LRRC75B, ZDHHC4, FREM2, HAO1, GRAP2, MROH6, TSFM, NOD1, SUN2, ENGASE, PTER, CADM3, G2E3, PCBP3, GSTM4, COL27A1, DEGS2, TMEM97,
TRAF7, MARCHF1, LILRB3, COX5A, LSM6, ATP4A, CDK16, RPL27A, RFTN1, GOLT1A, LEFTY1, TRMT6, SPDYA, STAC2, PMS1, FOXR1, DUSP28, BRMS1L, ERF, OSBPL5, CCM2, LOC728763, COMMD1, NUP98, BCL6B,
C1QTNF5, UBE2C, SLC35A5, PRNP, MYO1C, MOV10L1, PHF12, UPK3BL1, MSANTD3, DCN, FOXD2, ABT1, SMPX, GLRX3, ZNF771, TACR2, SYCP3, ZMYM2, HCRTR1, TRIP4, PADI2, ZNF839, FBXO5, TMEM171, STBD1,
DNAAF9, KLF1, UBD, TANGO6, PSMC6, CHGA, ASXL2, KLK6, RASSF2, MPZ, DCAF15, HSD3B2, PKIG, F11, DNAJA1, UBASH3B, COPS6, GALNT4, C8orf74, FANCA, DIPK1B, FDXACB1, RELB, RYK, GOLGA7B,
NMB, EMILIN2, ADAP1, MEAF6, HAPSTR1, FFAR4, KRT13, PANX3, CRP, SIN3B, RNF146, MBOAT1, C3orf62, PPP1R14B, INIP, SH3TC1, SFR1, ATOX1, PFKFB1, MYPN, ZNF420, BRICD5, SLC7A1, PDK3, TAPBP,
ZNF691, MAEA, TCP11L1, JAKMIP2, NR2E3, SLC9A1, TCF20, MPP1, AKR1D1, FOXS1, A4GNT, CHPT1, ZNF362, ABCB4, FLYWCH2, PARP3, SUCLA2, DDT, GNAT3, KMT2C, EHD4, PARP10, GARIN5B, NDUFA2, DIPK1A,
JUP, TBC1D31, CD5, LMLN, CNTNAP2, DPM3, DDX60, CTSW, CDKL4, ENSA, PEX11B, PDIK1L, APLP1, PSKH1, GGN, SCAP, SVIP, KIAA1614, PIP4P2, LYSMD1, CDCA8, QTRT2, DNLZ, EDARADD, TFB1M,
WDR81, SPATA16, DBH, EIF5B, E2F7, SCRN3, PLEKHS1, SIX1, PKN1, MAP3K20, KCNC3, OARD1

Low expression (325):
FBXL7, NEDD1, POLR2K, TBC1D20, GPX8, ARHGAP28, CCN5, DRD1, LACC1, RELL1, SIX5, SLC6A20, IFITM3, SLC6A1, IER3IP1, ALDH6A1, FYN, API5, PALLD, KCTD11, ADNP2, UGT2A1, GHRHR, AHCTF1, VLDLR,
SLC25A18, KCNJ9, RIC1, MMP14, ZPLD1, SCIN, RSBN1, COMMD7, RNF135, PRSS57, SETDB1, SLMAP, SLC1A3, GPRC5C, RUFY4, CXCL14, TBC1D13, MAST3, CHD3, RPGR, FCSK, RDH10, ITGB8, TMEM63C, SHC2,
DCAF4, TMEM108, C9orf152, ANO1, PPFIBP1, ITGAD, ZDHHC7, ZKSCAN2, VTN, PCDHGA8, DCBLD2, PIM1, FAM110C, ARK2N, NUDT11, SYBU, ARID4A, SLC25A23, GJA5, ZNF189, NOTCH4, TRIM45, ARIH2, RPL31, VPS26B,
PSD2, GNB4, CLNK, WNT2, DDX3X, SPG21, CTNNA1, CRYZL1, TRMT2A, EFS, FGFR3, FUCA1, EBF2, SERPINB4, EIF3C, ARHGEF6, FOXJ2, SUMO3, GABRA1, CST11, ELMO2, DNTT, PYGM, PTBP1, RAC2,
TUBGCP5, LOXL3, PALMD, PPARGC1A, SPMAP1, TREM2, MND1, VPS52, CNTROB, TLX1, NDEL1, CLP1, GLG1, RHPN1, CD9, BMP2, WNT3A, KAT14, KREMEN1, MPV17L2, YTHDF3, CILK1, BANF2, DOP1A, TSKU,
CABIN1, KLF5, AMN1, DNAJC4, ZNF280B, NOS2, UBAP2, KAT2A, HIF3A, TLL1, SORBS2, TFCP2L1, OR2T1, PCDHGA1, CTSF, ADARB2, GJC1, IFT38, UBL4B, PPARA, AK1, ANGPTL7, GJB2, TJP2, CDK17,
ITPRIPL2, RBM18, ATXN7L1, TAFA3, MEIS3, SACK1C, SKAP2, CTDSP2, FAM220A, POMGNT1, SH2B1, ZNF12, ACSBG1, QRFPR, RBM17, TMEM176B, CHERP, SAP130, EFCAB5, EPHA6, LSR, KCTD16, OTUD4, ALDH4A1, MAT2B,
CECR2, H2BC17, NUDT16L1, TMEM82, SP3, SMOX, LAMP3, APPL2, TOP2B, BGN, NELL2, NTF3, FBXL19, TMEM212, ZNF664, MMP28, TDP1, ZFP57, GRID2, VCAM1, C1orf174, MICAL1, NPHS2, NKAIN4, IAH1,
CLIC1, DCAF13, DPY19L3, RARG, TEX44, SULF1, SORCS3, DYNLT3, PCDHA6, CPSF7, RAB8B, MMP17, SOX18, CLPS, OAF, FXR2, NTSR2, POMK, EPS8L2, SLC15A1, RBM10, RARS2, LANCL3, FOXO3, HNRNPK,
RLN1, CBX7, PSMG3, MRPL27, LRPAP1, IL38, TMEM229A, TDRD5, KPTN, ACOX1, FLRT3, NCOA1, CDC23, PTHLH, KDM5B, PCNX1, IGSF5, AKR1C4, PDGFC, CPD, SMAP2, CASP7, CYP21A2, NCOA3, KLF4,
ADORA2B, NUP210, AZI2, CEBPD, DDX31, SZRD1, CYP11A1, XCL1, OR10W1, LZTFL1, KDM3A, TEX9, ITPA, SLC16A13, FAM234B, REC114, SDC2, MAPK8IP1, CAPN6, KIF22, NUCKS1, SGMS1, RGL1, PLD4, CHRAC1,
LRATD2, ARHGEF5, LHFPL2, ADGRL3, FAM110D, ATP13A1, RTL6, UGGT2, EIF2B1, SOX8, APLP2, LRP1, LAMB1, GRTP1, FZD4, SLC27A1, QSOX2, KL, ALCAM, ERG, CTC1, MLLT1, PHACTR2, PIGS, MFSD2A,
TOLLIP, ASPSCR1, ARL13A, C7orf25, SLC1A5, MXD4, SMARCD1, PRDX6, SP110, WTIP, USF2, TMEM106B, SNAI1, ERO1A, TCHHL1, BLNK, VPS9D1, NEMP2, SRSF6, DNMT1, BARHL2, CCDC177, LARS1, CCDC28A, WDR17

Gene list: Lateral reticular nucleus
A nucleus of the lateral medullary nuclear complex. (Uber Anatomy Ontology, UBERON_0002154)
